WAY-296680
Homo sapiens, Probes & Drugs

Targets (8):
- LMNA (lamin A/C): biochemical pActivity 5.5
- MEN1 (menin 1): biochemical pActivity 4.45
- ALOX12 (arachidonate 12-lipoxygenase, 12S type): biochemical pActivity 5.65
- CAWG_05553: cellular pActivity 5.41
- KMT2A (lysine methyltransferase 2A): biochemical pActivity 4.45
- KDM4E (lysine demethylase 4E): biochemical pActivity 5.2
- RORC (RAR related orphan receptor C): biochemical pActivity 5.7
- POLB (DNA polymerase beta): biochemical pActivity 4.75
